# bcd (bicoid)

Organism: Drosophila melanogaster
Source: TFLink, small-scale evidence

Targets (8):
- ems (empty spiracles): DNase I footprinting,chromatin immunoprecipitation assay,inferred by curator [GTRD,ORegAnno,REDfly]; PMID 11731230, 26578589, 27924024, 20965965
- eve (even skipped): DNase I footprinting,chromatin immunoprecipitation assay,inferred by curator [GTRD,ORegAnno,REDfly]; PMID 1327756, 2026328, 26578589, 20965965, 27924024
- hb (hunchback): DNase I footprinting,chromatin immunoprecipitation assay,inferred by curator [GTRD,ORegAnno,REDfly]; PMID 2911348, 2502714, 26578589, 8620846, 20965965, 27924024
- hry (hairy): DNase I footprinting,inferred by curator [ORegAnno,REDfly]; PMID 20965965, 9250684, 26578589, 9507113
- kni (knirps): DNase I footprinting,inferred by curator [ORegAnno,REDfly]; PMID 20965965, 26578589, 7617036
- Kr (Kruppel): DNase I footprinting,inferred by curator [ORegAnno,REDfly]; PMID 2065664, 26578589, 1348871, 20965965
- salm (spalt major): DNase I footprinting,inferred by curator [ORegAnno,REDfly]; PMID 20965965, 9376314, 26578589
- tll (tailless): DNase I footprinting,experimental interaction detection,inferred by curator [ORegAnno,REDfly]; PMID 16409378, 20965965, 26578589, 8443106
